# DAND5 (DAN domain BMP antagonist family member 5) (part 2 of 4)

Organism: Homo sapiens
Source: TFLink, small- and large-scale evidence

Targets, continued:
CELF4, NCAPG, PTPRF, DENND2D, SKI, PDRG1, MPC1, ATG2A, APLNR, CLK1, BARHL2, MRPL10, RNF186, FBXL18, CADM4, PGF, FEM1A, PHYHD1, ARHGEF1, RBMX2, JUND, H2BC21, RALGDS, SCARB2, LRTOMT,
MYO3B, INPPL1, HIF1A, KDELR2, ZNF610, RPS6, ABCA3, STX12, IVL, E2F2, BDP1, SLC16A6, BKGD, SLC2A2, IRX3, ULK2, NFE2L1, ZNHIT3, ASPN, VPS26C, ZNF321P, ECHDC3, PAXX, ANTXRL, ACOX3,
SYTL1, NIFK, PUM3, HDIP1, VGF, GTF3C1, MSRB1, CRB1, FHIP1A, MMP11, ZFAND5, PTPA, HAX1, GRIA3, CASK, FAM181B, GPATCH1, GPATCH2L, GPX1, MZF1, TAB1, PIM2, PRSS12, SLC15A3, PBX2,
SLC2A8, PCBP4, SLC3A2, SCUBE2, SET, ATP5MF-PTCD1, MAP3K15, NCSTN, GK5, PRIM2, PSMD13, STARD6, MEAF6, PLAG1, MED6, SOCS5, ISL2, CCSER1, KNSTRN, ENY2, PEAR1, QNG1, MARCKS, SELENOO, TMEM167B,
CCDC12, PPIG, IYD, PANK1, PHOSPHO2, OSGIN1, MYO10, CYP3A5, ISL1, RNF227, RBM4, NEFM, HPS6, NSMCE2, STK33, GIGYF1, SLC27A4, HOXD13, LHFPL5, ARHGEF28, ARMCX6, FNBP4, ANKRD35, NRK, MCRIP1,
SLC25A17, A1CF, LXN, HNRNPUL2, CLIP1, XXYLT1, GPR39, TBX18, SEMA3G, ELMOD2, ZNF284, IFITM3, KDM3B, REPIN1, VPS13A, PPP1R9B, KICS2, ZNF625, C2orf42, PAIP2, KIAA0825, PEAK1, PLK2, ZDHHC7, ZMYM3,
PCDHGA11, NOTCH1, NR2C2AP, DDX42, RASSF10, FMC1, GLRX3, KLHDC9, ZBTB2, EXPH5, IP6K2, RBMS1, LARP4B, NIBAN3, ZNF296, PGD, ATL1, ACER2, SDHAF2, MCM3, C3orf86P, TMEM120A, BEND3, CYP39A1, ATP6V0A2,
PRRX2, SDS, ZDHHC18, S100A13, RESF1, NR1I3, SRGAP2C, ZNF771, CCPG1, SIAH2, FOXC2, CDK4, MID2, PTPN9, ZFHX2, ARHGEF10L, RSPRY1, MCM3AP, ASB2, VDAC2, CFB, NUDC, B3GLCT, SERINC5, PBDC1,
IZUMO1, EXD2, SAMD10, SLC7A6OS, URB2, LZIC, CCL16, PLCD4, DISP3, NHLRC4, HPN, RIOX2, MLIP, ANGEL2, SLC13A5, ACO1, NOAZFP, TMEM39A, ABCB10, EPX, FPR2, NUDT6, STUB1, USP25, EIF2B3,
TRIM71, CENPL, DNM1, CCM2, SLC2A3, NFKBIB, CCDC125, GNB1, KYAT3, MAML3, TK1, ELAVL3, ALDH1L1, DLX3, LAMTOR5, TRNT1, EMC3, SNAI1, LRRFIP2, AK7, WNK3, HSBP1L1, ELL2, SAR1A, TMEM65,
DNAAF8, AASS, EIF3G, PRAME, H2BC11, TSPYL1, AHNAK2, RAPGEF5, RHOD, NOVA1, ALG11, TOR1A, C1orf53, RNMT, MTCL2, GPR176, CITED1, FOXD3, H2BC12, FEM1C, ZNF174, BRSK1, HIF3A, LARP4, PRPF3,
CABP1, H2AC21, SLC4A10, AGPAT1, SPACDR, ZNF724, GPANK1, ZNF81, PSMB3, GPATCH3, DCTN2, SMARCC2, ZNF862, ZNF681, STMN3, POLD1, SWI5, KAZALD1, ADAMTS7, PCDHA12, HIC1, ZNF256, SNPH, RMI1, HNF4A,
EIF3B, LBHD1, GSKIP, OCSTAMP, EFHC1, ELP6, SAA2-SAA4, NTPCR, SRSF10, CYB5D1, TWNK, COPS6, SUMF1, TIPRL, ANKRD39, RFX5, RFFL, SLC25A44, APOC2, RPL29, TDRD3, MIER2, FAAP24, CEP55, NT5C2,
CPLANE2, PMM1, GLE1, PKD2, OFD1, DFFA, PRRC2C, SLC25A5, SP140L, SLC35G2, CTNND2, EVX1, KRTAP2-3, CEACAM21, NHSL1, FKBP10, MCF2L2, METTL8, THAP11, LTBP3, NR0B1, UBE2F, PMS1, TMEM242, ZNF276,
ADI1, EDEM2, TMEM52, PINX1, CDC42BPG, RXRA, INPP5E, CARD8, TFE3, S100A2, ATRN, ARMC1, DTD1, SPINK2, ZFPM2, EGLN2, MAGEB18, TMEM186, ELMO1, MAN1B1, PCNA, RPRD2, TFG, BCAS2, IRF3,
CD164L2, ASCC2, VRK1, LEF1, RAP1A, PDZD2, ANXA1, FAM241A, MRPS9, SLIRP-OT1, OTOP2, SELENON, SMIM8, DUS3L, TTLL12, EPB41L4A, MTTP, CCDC3, NEDD8-MDP1, PLAU, RRP12, ITGB3, PRPF18, AP1S1, MIS18BP1,
CCNL1, OBSCN-AS1, EFHB, KASH5, BANP, PIGH, NELFCD, CILP2, HDGFL3, NTMT1, GLB1, CHRNB4, CPNE7, ACTN2, TNFRSF10A, LGMN, MBD2, PNMA2, SLC6A2, LNX1, TXN2, UTP18, UBE2I, OPA3, DMXL1,
USP2, CCR7, USP44, TLNRD1, TRIP6, ARIH2, GRIN3A, R3HDM1, RIOX1, CCNG1, MTMR14, FUBP1, FGF18, CD79A, RC3H1, GPR108, LYZ, EPC1, IGFL4, ANKRD13D, ACTL6B, PPP2R5E, SLC43A1, ARHGAP42, IDO1,
FGD1, ITGB1BP1, OSBPL8, CRIP1, CXorf58, RNF166, CBLL1, HACL1, PHF13, TTC4, PLS1, MAST3, SOX15, DGKQ, STOM, PPOX, POGZ, COQ4, ZNF324, MPI, KLF10, FGL2, INTS5, EBF1, CD9,
NUAK2, FAM177B, MAP7D1, MGMT, KLHL27, APAF1, TMED3, TOP2B, TAF1, ATP2A1, CDH2, ALOXE3, ZNF354C, ACTR3B, RASSF7, ACTB, TSNARE1, SIPA1L1, EFR3B, CYBA, ZNF774, RASEF, RBAK, FRMD5, MYCBPAP,
RNF111, RPL23, NPAT, UBE2Q2, SYMPK, JAK1, PCGF6, MCRS1, PPIF, SEPTIN10, TSPAN33, EPHB2, NOVA2, SEC14L1, ADM, RSPH14, UBE2V2, PRDM12, FILIP1L, EVA1B, CHMP1A, RDH14, MT1X, SPAG9, PHF21A,
PEX5, ZNF551, GLB1L, SRY, TFF3, ZNF552, FBP1, UNC5B, CRADD, ST6GALNAC6, SAA2, TUBB3, MZT2A, SPAG8, ZNF624, NABP2, PPRC1, FSD1, SDE2, RNF121, HSD17B6, SORD, DYNLL2, FAM220A, ATP6V1G2-DDX39B,
HOMER1, HTT, BLCAP, PITPNM1, ZNF280C, APP, TPGS2, CCDC82, LRRC3C, SERPINF1, NUP98, RAB24, GATM, SCARA3, CCDC198, BICRAL, ZNF789, SLC35A4, PAWR, HOXB13, TMEM120B, TAF13, ATF7IP, MIS12, DCTN4,
PLCD3, GARNL3, UBIAD1, CDKN2AIP, SNX33, ACADM, PARP2, TMEM178B, FOXF2, SDK1, CCBE1, TGFBR1, RUNDC3A, S100A11, ZNF202, THOC6, TRAJ50, DCTD, TIMM50, EEF1AKMT1, PELO, COBL, ACLY, TLE1, RNPEPL1,
S100A6, CCDC107, ZNF224, RPL10A, GAS7, SUV39H2, COQ7, PPM1M, PLXDC2, TMEM80, DOCK10, TBPL1, PKMYT1, TUSC2, NDUFC1, RRBP1, UBXN4, ZNF879, TRIM68, SLC12A1, WBP1, XPO7, CHGB, NGEF, YIPF7,
AHCY, UPF1, E2F4, ITPRIPL1, FOXQ1, LILRB1, ZC3H7B, ANKRD65, COIL, SC5D, ADH4, CNIH4, PCSK5, PRELID3A, DOLPP1, SPEG, MSC, IL27RA, PMCH, SYT12, TAB2, NUMA1, MRPL33, BLOC1S4, CDKN1A,
ATF5, B3GALNT2, FEZF2, CKAP5, DOCK1, MAST2, TFDP2, AKAP8, MYADM, TERF2, ARF1, LZTR1, ATP11A, CLDN6, CDKN2B, PPP1R3F, COLGALT1, ZNF568, HNRNPA0, PAPPA, PDE4A, SPEF2, LRRC42, HECA, EXOSC10,
MMAB, STX5, GMNN, NFE2, GPX2, NKG7, IQGAP2, RAP2C, EDRF1, RIGI, ERICH6, TSPYL5, CHRNA5, KIF5C, RAD17, ADCYAP1, H2AC18, PDHB, LY6K, TMPRSS13, FAM219A, XBP1, DSE, IFITM2, CEP104,
MRPL18, NIBAN1, TEDC2, LRRC15, SMS, ITGAL, EIF1B, PUSL1, MMP26, MS4A6A, SETD6, UBE3C, ACVR2A, MAK16, SFT2D2, SEPSECS, ADAM19, NYAP1, NRN1L, MGST3, CDNF, NGFR, PRR5-ARHGAP8, ADCY7, GFOD1,
ABT1, VPS35L, TLE6, SHARPIN, IL32, FAM174B, GATA4, CRYAB, ALDH16A1, MADCAM1, PUS3, PGAP4, PASK, KAT6A, MEIOC, MAP7, PHETA1, HLA-DMB, SAXO1, PYROXD1, CCDC68, PLD6, UGGT2, LMLN, LPCAT2,
DENR, MTX3, ZNF669, ATP2B1, GALE, ERLEC1, RIMS3, MRM1, TESK1, DCPH1, USP4, MRPL49, EFTUD2, SZT2, PPM1F, GTF3C2, TAS1R1, BCL6B, GPHN, KDM1B, UBXN2B, SPSB1, NIF3L1, CDC37, MVK,
BCL2L13, EN1, SLC35B3, SLC9A8, ARID5A, EXOSC6, KBTBD4, ANO9, PRDM6, UGT2A3, RPLP1, SV2A, KANSL1, ZNF230, TENM3, NCOA3, DYNC1I1, THG1L, WDFY1, TMEM116, PPM1B, WDR24, NTRK3, CNTNAP5, MRPL13,
PILRA, ABCF3, GNGT2, SVBP, GRM2, KLLN, TMEM143, LRRC8D, ABCC1, KIF21B, BORCS7, FAM171B, COA5, GSTA4, SUZ12, CFAP20DC, NMT1, DPH1, KNTC1, DCDC2C, PPP6R2, TM4SF4, PDP1, MLF1, TTLL3,
ACSF2, ARHGAP31, MAN1A2, ZNF514, BICD1, PATZ1, F2RL3, ELOVL5, TEAD3, PRKAR1A, SIX2, MSI1, KCNJ5-AS1, THEM4, MACO1, FGR, ZNF878, ZBED4, ERI3, METTL15, ABCD4, GNA12, PTGR1, APOL6, GLIPR1L2,
ISG20L2, TRIM11, PDZRN3, SAMM50, TRBJ2-4, ABL1, NAPB, SPRYD4, CCT5, ADGRF1, BMP8B, TMEM63B, CCDC25, TKT, CHCHD4, ZMYND11, SLC38A4, GNPAT, NCR2, HNRNPU, ZMIZ1, LEMD1, ZNF792, AP5M1, METTL4,
FASLG, HSDL2, LAMB1, CCDC83, UBXN1, MS4A14, SOWAHD, SP5, CDK5R1, GPR183, GTF2I, RAP1GDS1, GFRA2, MED21, MC4R, UBE2V1, BCL9L, HK2, XPC, KLHL2, FAM89B, FNDC3A, SMC1B, ID3, SGCZ,
CCDC177, SEC61A2, CIRSR, KCNIP2, RBMX, CFL2, GORAB, USE1, DDX21, ZDHHC8, TAL1, GNL2, ITIH1, LMNA, MAP1B, XTBD1, MAP3K9, HEATR5A, UNK, DOCK6, IMPDH1, PM20D2, HSPE1, CD44, TNFAIP1,
MED19, BLTP2, MVP, TRAJ61, VPS33B, MOB3B, TJP3, TUBG1, TRIM26, ZNF589, TRIL, DPAGT1, NEK4, PSMD10, PCTP, BTBD1, MORN2, CX3CL1, ZBED1, TMEM135, INSIG1, CNR2, NOC2L, SUB1, HMGB2,
LRRC34, CHPF2, RBM48, CACNG7, AGFG2, RPP30, UBXN11, CFAP91, FKBP14, SRCAP, TXNL1, ZNF714, CDC26, NUMB, DHCR7, CRISPLD1, CPSF4L, B4GALT5, BCL10, OXTR, LPCAT3, H1-5, MED24, SMIM22, ICAM1,
ATP5F1D, LOC402624, SGSM3, TIFA, EIF5B, TBX3, BIRC2, LMBR1L, PIP5K1C, BTBD10, TRMT10B, LMBR1, ARHGAP1, SNRNP70, NDST1, RLF, BARX1, AKT2, PDLIM5, PTPRN2, APPBP2, GRTP1, BRWD1, UBTF, TRAJ59,
UGT1A4, POLA2, NDUFAF1, KCNC3, PDE7A, TIGD7, ORC6, NCOR2, INO80B-WBP1, ADAM10, COQ10B, PLXNA3, PHB1, NAPA, PIAS4, SCTR, FRAT1, LRRC74B, ARHGEF12, WASHC2C, PHLPP1, RNF122, ZNF773, PAQR5, HSD11B2,
TMEM18, POLK, PDZK1IP1, GIMAP1-GIMAP5, RPS27L, SYF2, IL17RD, SEPHS2, ERGIC2, NR5A1, CSRNP3, IGBP1, SLC5A6, GSS, NUP210, PPP1R18, AFG1L, ZNF644, SEZ6L2, TUBB4B, TSPAN2, CES2, HIPK4, PPCS, FYTTD1,
NACC1, LSM11, BCAP29, CCN1, MRPL16, TREML2, ANKHD1-EIF4EBP3, PAX3, SPACA6, RRP36, IGLV3-22, CTSB, POLR3GL, RPUSD1, RNASE11, HMGA2, RNASET2, COQ3, GLT8D2, ANKS4B, NOP53, LGR4, PEDS1-UBE2V1, SH3GLB1, ACVRL1,
TBC1D10B, ANKRD1, GLI4, C1orf115, ADIRF, USP22, APLF, EFR3A, ZNF488, GSK3A, PNPLA6, KCNN2, ARL5A, CEMP1, MB21D2, AARSD1, H2BC9, TIGD4, NANP, LITAFD, AVL9, CYP4F11, PLBD2, LOC102723971, BICD2,
TSLIG1, SULF2, SLC25A12, CNTD1, BSG, RPS6KA5, SERPINA7, HINT3, TRIM39, MFAP1, TEP1, CHRND, RPS25, SLC16A11, CD58, LMOD1, MAFB, TMEM44, TADA3, CCDC32, PTPMT1, DEDD2, AOPEP, NCEH1, CTNNAL1,
CRMP1, GRINA, RSKR, ZNF821, GATAD1, CARM1, UNC93B1, ATP7B, ZNF576, FTH1, HACL2, RSAD2, ZNF318, DENND6B, SERPINA6, C2CD5, TMEM14A, HOXB6, CCDC71L, HOATZ, CA13, CDK13, PHKA1, DEPP1, GNMT,
MKNK2, CCL5, C6orf47, PMF1, AKAP13, STAG1, NFRKB, ELF2, RHOQ, FRAS1, EWSR1, MMP2, ADRM1, PPP1R14B, HAS3, MRPL4, TTC6, TMEM128, AARS1, TAF3, PIP4P2, CALHM1, MARCHF2, MISO1, ZNF563,
BCL11B, RHOF, GNAI3, KIZ, NAT16, CAPN12, ESPL1, FOXE1, KIF26A, TSFM, SCFD2, SLFN13, TRIM46, CPSF1, MRPS11, PTGS2, VPS37B, CAMK2N2, BAX, PRDM10, SHH, TIMM10B, IDH1, DERL1, SPICE1,
PC, RXRB, NME6, CCR1, PABPC1, UGDH, MED26, CHPF, SLC25A25, PSMD11, KCNH6, TIMM10, HAT1, CDC42EP2, ALPK1, GIPR, PJA1, NAP1L2, MT1F, MAT1A, EFL1, RASSF8, TK2, SLC22A11, GNB3,
LBH, ZNF408, NRBF2, RABGAP1L, YBX3, BROX, POLR2H, GUF1, SRSF1, TMEM126A, SCN9A, ETV5, RFXANK, TTC13, ZC3H7A, PRSS23, SNRNP48, HOOK1, SLCO1B3, ELOVL4, XAB2, ZRANB2, C9orf40, TTBK2, GLTP,
ZFAND4, SENP2, RASL12, MRPS30, ZNF507, SRP14, CLASP1, ATAD1, CCDC43, C8orf82, TNFSF14, IMMP1L, EXD3, PPM1D, SATB2, CCDC7, GSTM1, FRRS1L, CUEDC1, FTL, NUFIP2, DIP2C-AS1, SH2B1, MSH3, EXD1,
SLC2A4, ETV1, RAPGEF6, UBXN7, TRAPPC2B, HNRNPA3, SIGLEC10, CYP7B1, SARAF, ADRB1, ANXA2, MTRES1, NMRK1, CHRM4, NNT, CYP3A7, SLC2A13, MSANTD2, HAL, CDHR5, CHD7, DZIP3, C14orf119, PRXL2B, PCK1,
CEP57, KCTD6, ANKS3, WDR75, ALX4, IL24, FCRL6, TOM1L2, PDZK1, CORO2A, C20orf141, NUDT17, NTN4, PELP1, SYN2, LAGE3, MAPK8IP1, PAQR7, ZBTB47, KDM6B, APOLD1, CAVIN3, NLE1, MLH3, ZFX,
WDR87, DDX54, NPR1, PALM, AIP, RER1, ERGIC1, CLEC17A, BLOC1S6, TMEM52B, RPS15, OGFRL1, CDIP1, TMEM108, JUP, PTCRA, RXFP4, KIAA1586, ABCG1, ZBED8, MFSD8, WDR31, TOP1, NANOS1, SUN2,
STAMBP, RPP38, NUP133, ARMC8, RIC8B, TWIST1, IFRD1, NFIL3, BNC1, PHLDA3, POU5F1B, GTF2H5, TRABD2B, AK2, ZNF300, RPL7L1, TNKS, FAM241B, ZNRF1, BUD31, RPS6KB2, ZDHHC13, PNO1, XRCC2, ZBTB18,
RBL1, PRKN, RSAD1, MAP4K3, DNAAF9, SHF, CHMP5, ZMYM4, G2E3, HSCB, SPRED3, DONSON, SFRP2, DNAJC12, TTC9C, RASSF1, QTMAN, TMC6, TCEAL9, MEIS2, IRF7, ZNF527, JARID2, MAP4K1, SLC25A22,
PLEKHS1, TUBA1C, KCNJ11, EIF4G2, BAG2, TLCD5, ZNF331, CNOT6, ART4, LIN54, ZNF700, PHYH, PIH1D2, ZNRF2, WAPL, ZGRF1, TTYH1, TXN, PI4KB, DUSP5, PPP1R8, GFAP, CDK8, HSPB6, SFSWAP,
ZNF142, B4GALT2, VNN3P, LYPD3, PDIA4, DSC2, FRMD8, ZNF566, LRRC8B, AKR1C3, ARF6, TRGV1, CNNM1, GAS2L1, PRTG, SPATA1, SNX11, PCNT, TRAPPC8, USP31, TMEM43, LRRC47, POLR1F, PABPC1L, ACAA2,
G3BP1, CYB5R4, LIMK2, RBM45, STIMATE, RAN, FUZ, RPL9, PPA1, LSS, FBXO5, NKAP, CTDSP2, PEX1, UBR1, TMEM256, PEX39, ACADSB, HSD17B4, ATIC, TMEM74B, ATG4C, TMED10, ST3GAL6, EIF5,
OGFR, TMED7, ZNF100, HDAC1, DMC1, TENT5B, TNFAIP2, TAMALIN, RILPL2, KIAA1191, ENTREP3, KLHL23, TRIM69, LOC112694756, PSKH1, UFM1, SCFD1, POMK, COXFA4L3, KYAT1, NEMP1, ATP13A4, GLMN, OGDHL, PARP14,
P4HA3, CHIC2, SHLD2, VSIR, WDR7, SNX29, THEM6, CRLS1, BMPR2, COL18A1, GSDMA, GAPDH, IGLV3-9, SHOC2, GRSF1, WDR37, MCF2L, NEIL3, PKP2, GTPBP6, LRRC37A, SUPT7L, AQR, HERC4, TRIP13,
PLEKHG4, THSD7A, JAG2, RUVBL1, TIPE2, ERC2, ECI2, BST2, AKT1, YEATS4, EOGT, SHISA4, KCNC4, ETFA, RUFY4, MRTO4, CAD, CTR9, SOX3, KDM5A, ZKSCAN8, FNDC5, C19orf81, FBXL15, U2AF2,
GLUL, HCST, RPLP0, C20orf96, TBC1D22A, SLC27A5, UBE2E2, MLLT1, TFDP1, BCAS1, POLR3E, NAPG, DCLRE1A, EPN3, TGFA, ZNF487, PCDH9, MBD3, SYTL2, AHSA1, ANTXR1, MYMX, LCN2, HPF1, PDP2,
EPB41L3, UBTD1, URGCP-MRPS24, RUSC1, EAPP, ST13, RUBCN, C16orf54, PEF1, STX7, CARMIL3, ABITRAM, CSNK1G2, FANCD2, ASH2L, CCDC40, MTCH2, TGFB1, MED11, MCAT, HEXD, UQCR11, POLR2A, BTN2A2, RNF217,
TSLIG3C, LAMA5, LEFTY2, ILK, KIR3DX1, PGAM5, GPR15, WHAMM, SPTAN1, ARHGEF40, ABHD14B, TRAJ31, HOXA4, ANAPC2, EML4, SLC6A9, OSBPL6, SLC31A1, ZNF275, SMIM30, ANKRD10, TRIAP1, OASL, C4BPA, FKRP,
ICMT, OAS3, HNRNPDL, TLR5, SLCO3A1, CFAP126, KIF23, EAF1, ABI2, PLSCR3, KLF13, DAZL, THYN1, TRIM44, ZFR, NPM2, GNA13, MEF2A, SH2D3C, NPM3, SPRY4, WWP1, TUBA4B, PJVK, PAK4,
COX19, WFS1, ADAMTS19, GBGT1, PPP1CA, SNX5, NUP210L, NAGLU, TNFSF18, MFRP, MAN2A1, CHFR, EBI3, ANKLE1, RNF39, ZDHHC24, VDAC3, TTC17, ATP2A3, APOM, POLD2, GRK4, MKKS, GNS, NUP62CL,
PMPCA, JKAMP, NUDT4B, ZNF513, SPTB, FGF9, RAX, ARL2BP, CATSPERG, ZNF292, CXADR, KANSL1L, FAM149B1, NEMF, CD79B, RGS9, YTHDF2, EFCAB6, BBC3, OSBP, FAM193A, AATF, LRRC8E, MRPS18B, TSLIG2,
BTN3A2, IRF1, IER5L, TRIB3, USP45, SUMO1, FAM169A, ZFP62, DMRT1, XRN1, FKBP3, LENG1, MRPL14, ZNF558, C21orf58, GTF3A, XRCC6, GSN, CIMAP3, RNF139, AFF2, RPS8, SLC25A39, PDK3, CDKL3,
KCNQ1, DBT, HLF, DNAJA1, LYPLA2, PARD3B, TRIM54, THBS1, ZNF148, ACO2, CCDC92, KIF3C, PTK6, NSMCE3, PHKA2, OSBPL7, SGCE, ZNF233, FBXO48, PPIC, JOSD2, BORA, TAF10, CLASRP, ZNF74,
PSMD3, LRRC14B, CDK11B, PPP2R1A, PLXND1, SECISBP2, ZNF627, IWS1, PRUNE2, DNM2, SLC9D1, NCKAP5L, P2RY8, RAB2B, CCNL2, EID2, MIGA2, ITK, MCM6, IGDCC3, TRAJ46, FHIP1B, RAD23B, CLSPN, TREML1,
GGCT, CXorf38, NEU1, BET1L, TFPT, STRIP2, NUDCD2, PSMG4, RNF141, GLUD1, NUSAP1, EHMT2, CALCA, CCNC, TTPAL, RGL1, H1-2, HIKESHI, TCEAL8, ELF3, PTK2B, SLC9A2, RBM10, TRAPPC6B, RAB23,
CELF1, MBIP, ACVR1C, ETV6, YAE1, LRRC8A, ZPR1, TRIM22, C22orf23, MPP7, ZMYND19, GPBAR1, ARHGEF16, MORC1, CAPZB, IGLV6-57, KCTD17, MAP3K10, FBLN1, PINLYP, LRPPRC, WDR59, TSTD1, EFEMP2, SMC3,
DLG3, RABEP1, AFMID, PLIN1, ZNF653, KIAA0040, THTPA, ASRGL1, NOL7, TMEM42, ARHGAP40, POC1A, PAK1IP1, COL11A1, GNB1L, BBS12, TAF1B, TPCN2, SUGP2, METTL18, TBP, PLEK2, PARP11, EHD1, KCNJ10,
KIAA1143, PCDHGC3, LHFPL1, KHDC1, PA2G4, CCK, NME2, ADIPOR1, ZSCAN23, TAF12, POLN, PIGY, PALM2AKAP2, LONP2, ATF6, HECTD4, SERHL2, HERPUD2, SIPA1L3, LRRC58, DCTN1, SCAF8, FANCI, MMACHC, TDRKH,
MYH9, ATP5F1C, LAMA1, FBLN2, GPC4, SLC25A6, CASP9, SESN1, PPFIA1, MTIF2, NDUFB3, LSM10, APOC1, TOMM6, PFN3, FSD2, FPGT, STARD4, C15orf62, HSD17B2, TLN1, HEMK2, DLL4, CWC25, ADAMTS12,
RADIL, KCTD3, RPL21, IQCN, CFAP43, ARGLU1, TNFSF4, DMAC2L, CDK11A, PIAS1, TMEM62, NALCN, SYNJ1, OTUD5, SPTLC2, MLEC, TRIM38, PRR15L, GPR3, ACADS, SLC20A1, PEA15, SH2B3, RYK, RAD51C,
CHRM1, TLCD4-RWDD3, MAP2K4, CFAP68, SIX4, DCBLD2, SERINC3, PTCD3, DNAJC14, AGO2, TMEM82, LTN1, PRXL2A, AIMP2, RAG1, ELK3, MYO1E, EFCC1, SPAG16, EP300, UNC93A, SLC67A1, SP1, PSMC3, CENPF,
COG8, INSR, CNTN4, ZNF91, SYN1, TTC12, ESRP1, DYNC2I1, TUBGCP3, SLC30A9, AGRN, NEK10, USP12, HMGCL, MRPL35, MYB, SOST, VPS52, RASIP1, POMT2, NDST2, MLYCD, BHLHE41, ZNF165, IFT54,
EXT2, PCLAF, STK10, ZNF524, ZNF598, CLASP2, RRP1, CLN8, UQCR10, STARD8, CUL9, LITAF, ZNF311, AP3M2, ELOB, PSMC1, TRIO, SLC47A2, ATXN2, TRPT1, RNF145, MRPS12, INTS1, DACH1, JAK2,
AAR2, NXPH3, H2AC4, HS6ST1, UNC5D, ZNF419, UVSSA, SGK2, STX4, GIP, SCN2B, H1-4, USP21, GCLM, SUFU, CLYBL, NKX2-1, ACTN3, GCLC, TARBP1, THAP7, AP2M1, UNC13A, FKBP8, ZNF629,
ZFP91-CNTF, CPTP, LY6D, CCDC110, IL3, EPB41L5, ZNF17, GNG3, SMYD3, PDCD7, PPP2CA, SQLE, NEK1, NKRF, BUD13, LSM1, TTC29, HTR2C, JUN, PSMA3, MORN4, MKS1, ZCCHC9, DCUN1D5, STARD9,
TENT5A, TMEM87B, RNASEH2B, TAF7, CLCN5, OPRL1, SDHD, FILIP1, TMEM25, ZFP3, CDV3, KPNA4, ZBTB12, C10orf55, CENPO, SCARA5, SLC22A5, CXCL1, SLC35E2A, RAP1GAP, CASTOR1, FLACC1, FGFBP1, TAF2, PRSS50,
CYP26A1, N4BP3, NMRK2, REST, TFCP2, EXOC3, PRDM4, PNMA1, NPHS1, CYB561D1, TNFRSF19, DRG1, CUL2, CCL22, SPN, TRMT10C, VASN, TINAGL1, ERCC4, NEIL2, CFAP221, ARIH2OS, NSD3, PARP1, YIPF1,
MXD4, YIPF3, SHPRH, CDS2, ZNF397, TNFRSF17, ZNF575, AARS2, YWHAB, IGHJ6, BCO2, EIF4A1, SLC12A2, PHACTR2, GSDMC, ATR, BRD3OS, PDZD9, WSB2, FUT1, PCDH17, ARPC2, MZT1, NAT8, NFX1,
HTR7, LETMD1, TBX4, GFM2, NDUFAF7, CYP4F2, TBX21, ATL2, TRABD, ZFAND2A, BMP2K, IGSF8, FAM186A, SLC25A19, KIN, LRRC14, FAF1, TRAJ10, MRPS6, PRP4K, CARS1, ZNF277, OR5B12, C11orf71, LEFTY1,
EIF4EBP2, FITM1, SFT2D3, PAOX, NPTXR, PIGK, NDC80, CYB561A3, FAM227B, ADGRG3, SLC26A1, RND2, PPARD, GABRG1, YJEFN3, IRGQ, GLYCTK, PCDH19, DBNL, ST6GAL1, DZIP1, STOML2, AKAP17A, NRCAM, IFT172,
SEPTIN6, CRYZ, URB1, ZNF562, OR5A2, MICA, KLK8, RPL26L1, FGF1, NEUROG1, FAM120C, WNK2, EEF1AKMT2, RNF25, TSSK6, MRPL58, ATP6V1C1, TOMM20, EIF4EBP3, ACTMAP, ALCAM, CDKN2D, MZB1, CTDSPL, BTBD8,
FGFRL1, FMO4, CISD3, HSD17B14, CDC42SE1, XPO6, PAIP2B, WDR11, BEX2, ATP6V1E1, NDRG2, PHPT1, ATP13A1, CDON, GOPC, D2HGDH, ARHGAP5, REEP6, PCDH1, MYC, LPIN3, XPOT, PRSS8, SHMT1, MARCHF7,
MUC5AC, FBXO24, CFAP141, ZNF521, ACCS, LUC7L2, TKFC, MUC6, ZBTB6, RPS3, NOL10, L2HGDH, COL16A1, EIF2B1, APC, NOM1, CPT1A, IGF2, NR1H2, TMED9, SPMAP2L, WDR48, GRB2, SYS1-DBNDD2, DNAJC3,
SAP130, SCAF1, CORO2B, DCLK2, CEP120, PNRC1, ABCB8, S100A1, ADAM28, OTUD4, CCDC85B, SDF4, OTP, ZNF195, FNIP2, DDX31, DCAF10, CSRNP1, RPL22, ACAN, CYP26B1, TPP1, POLG, VAMP7, KXD1,
SDC1, COA8, SLC10A3, H2AC12, SIN3B, ZNF19, PSMB6, CHRNE, FOXS1, FAP, DDX3X, CWF19L1, UBA2, TAMM41, MYBPC2, PDGFRB, CIB2, CDC42EP4, HAPSTR1, REXO2, BTBD3, ZNF407, SNRPE, GTF2F1, MARCHF4,
SLC15A4, CSTPP1, SEH1L, FDXR, PDF, MEIS1, NDUFV1, EGR4, ARHGAP26, ENG, YPEL5, GPRC5B, DNASE1L3, PPDPF, MED17, ARAP3, DBP, SIGLEC6, ZNF251, MDN1, GAS1, FAM133A, ZFP1, CCNI2, CAPN2,
C1orf116, PRDX3, CHCHD3, ACTN1, USP43, SFRP1, ADAT3, ZNF786, HSPE1-MOB4, ATP1B3, HEATR3, MVD, BBS4, SYDE1, RPAP1, TIMP4, CSGALNACT2, LRSAM1, TMEM126B, FBF1, SLC48A1, MICOS10, C11orf91, FAM114A1, HMGN3,
SLC25A51, KCTD20, TOR4A, ANKFY1, ARL14, DGKA, HILPDA, TRIR, NXPE3, PPIA, SELENOV, CTDSPL2, SNW1, IZUMO4, GPR157, MSANTD4, RBM4B, ATG16L2, CMPK1, MTG1, NAA40, UBE2O, MRPL51, NYNRIN, MORN1,
NLRP14, MEF2B, RARS1, MAB21L2, CD27, NODAL, ZBED8L, MPHOSPH6, SNTB2, GDF6, IFT81, MOV10L1, GALNT17, HYAL3, ATOX1, KDM2B, AKR1C4, GLO1, SDC4, MKRN1, RPL11, LRRC8C, CRKL, MROH8, TULP4,
KLK3, ATP6V0A1, ZNF2, MRPL32, TBC1D9, SRRM2, ZBTB41, CDC5L, PRMT9, PRSS56, TMEM129, PHF6, CTCF, TIMMDC1, SLC26A2, PALB2, TRBJ2-6, DCAF1, MCTS1, GRB14, ZNF843, SHCBP1, DENND1B, WLS, ERCC6,
LCN12, HSF1, PRTFDC1, BARHL1, HIP1R, VPS45, MCCC2, CAPS, PARN, GFER, DNAH6, EIF1, CIP2A, NUDT3, DTNB, OTX2, UBE2C, COMTD1, ERAL1, CMC4, PCSK7, MGAT4B, CCDC33, HOXD3, ISCA2,
FOXP2, ADO, SYNGR4, DNAJB5, SGPL1, LMAN2L, SBK2, TRPM4, TCP11L2, CCDC30, SLC22A3, CRAT, TOX3, MYCN, GZF1, TGFBR2, SPINDOC, AHR, PPP3CB, KISS1, JUNB, HSPA5, SCLT1, CD68, KNG1,
SAMD4B, CLEC7A, COMMD3-BMI1, NRDE2, ZNF804A, ALG9, NAE1, SKA1, RBP1, NOD1, RECQL4, NEXN, IRF4, GNB4, ZNF780B, SCPEP1, CLCN2, DROSHA, MAP2K6, IGF2BP1, SLC25A15, MPND, C19orf73, MAP9, CISD2,
ATXN7L3B, VASH2, GRAMD1B, HMOX1, ZNF512, ELL3, PARP10, TUBGCP5, CPEB2, DYRK1B, FAM187A, TFIP11, SLC25A10, LRRC75B, SRGAP3, PTTG2, VWA1, FAM50B, TMEM220, LSM3, TSC2, FZD5, CCDC134, DYNC2H1, EVC,
TUFM, LURAP1L, ZSWIM9, LRATD1, DBNDD1, CASP7, CCDC169, HAUS5, PRELID2, RABGGTB, PLCD1, PRKAR2A, TEX14, PABIR3, AGPAT2, EFNB3, NSMCE1, NLRC4, SRSF3, WDTC1, ADGRB1, TXNRD1, ACOXL, ACVR1B, MCUR1,
RAVER1, FXR2, LIPT2, IARS1, PPM1L, MRPS23, ALG2, IPO13, COMMD6, ETFRF1, PFKFB4, TRAJ35, SOAT2, POLR2M, GUCD1, TP73, LGALSL, P2RY11, RAB12, AADAC, GOLGA2, SORL1, ZFP42, TAOK1, TMBIM4,
ASH1L, ADCY6, PSMD9, PGBD3, ATP6V0E2, KDM4D, GPATCH4, RRN3, CD52, CCDC77, BCL2A1, FBXO42, RAB39B, GABARAP, ZDHHC23, HSPA6, NEDD1, HOXC10, RAB4B, PPP6R3, ITGAM, IGFBP1, TRIM7, SLC35D1, SCHIP1,
SEC14L5, DRAP1, MBTD1, RIPOR1, CERS5, SALL4, EMC7, PPFIA4, ADAMTSL4, ERCC1, EMILIN2, FRK, PHRF1, CYP2R1, FAM86C1P, GGA1, IL12A, SIL1, RIBC2, TXLNG, HYPK, NCLN, CEP78, LOXL4, TRANK1,
MEX3A, PPIP5K2, ETV4, TCTN2, VASP, KLHDC8B, HS1BP3, MC5R, ZHX2, KANTR, SLC12A6, EEF2K, GNG10, ZNF593, IGFBP7, PLAAT5, PITRM1, DHX37, TASOR2, CMTR2, SOX13, MAPK13, ZFYVE9, JOSD1, NUP43,
RAP1GAP2, CPT2, PCDH18, PHTF1, GSTP1, ADGRF2P, RPS10, RPL8, DESI1, TNFRSF10B, ZBTB49, COX20, EPHB4, ATP5PD, IRX5, RNASE8, JMJD1C, ARL16, CCDC180, HIVEP3, CAB39L, CAV1, C22orf39, RARA, ZNF25,
SLC4A7, GEN1, NPW, OAZ1, MRPS17, TAB3, CEP70, ZNF687, ZNF236, DSTYK, SARS1, ANKRD29, WARS1, GRAP2, HNRNPH2, NOS1AP, RPL5, PNOC, SULT2B1, TIMM17B, GUCY1B1, SYNRG, MTPAP, EFNB1, SUMF2,
MAP3K3, MYL12A, DECR2, SLC35B2, SIX3, PLXNB1, MAB21L4, CXCR3, ZNF281, CEP135, USP15, DPH6, ZNF175, EEIG1, MRGPRX2, TOX4, CFAP58, ATG14, CARD19, IL18, SELENBP1, LGI4, MCM10, PRDM2, AP3B1,
CSF3, LYL1, AKIRIN1, QRICH1, CD70, DNAJB2, CD86, TIMP1, BCL2L15, KDM7A, ZNF154, SMIM12, ZP3, TOB1, TRIM33, ZNF445, ANP32A, ZNF41, TMEM190, HMMR, HMGXB4, PACC1, ZNF578, ENAH, CIT,
SPR, C8orf76, EIF2AK1, ZNF713, RFX4, ARMH4, FOXK2, PSAP, PFDN4, GAR1, ZNF467, VARS1, SPATA2, ZNF260, CTTNBP2NL, CHCHD2, ZNF837, KCNH8, CDA, RSU1, TRAJ6, NAP1L5, NKTR, FUCA2, ZWILCH,
POP7, GRHPR, ANXA4, VAT1L, SCRT1, SULT6B1, HMSD, RORB, MBOAT7, TGM4, GBP6, MAN2C1, PRDM14, GFPT2, DMAP1, AZIN1, FSTL1, KCNK4, PDCD10, PLCG1, RICTOR, KDM4B, CTNS, NETO2, SCUBE1,
RENBP, STK11IP, RNF146, CIMIP5, BICDL1, BIN3, PXN, COL25A1, KNL1, PPP1CC, C11orf65, GBA2, CBARP, GATA3, ARL13B, S1PR1, ATAD2B, RPL35A, OAT, ATP8A1, LHX1, RMND1, WDPCP, PAX6, GP1BA,
ZNF585A, FAM53C, NAPRT, POU3F4, APC2, ROBO1, TENT4A, SMIM5, ATP6V1H, AGK, RBM12B, RIOK1, DOLK, PREX1, ARAP1, ZNF267, RPS3A, IL1RAP, GPC1, MPIG6B, PTGES, MCM4, CBR3, RAB8B, FOSL1,
RNPEP, AIDA, FBXO44, CDC25A, RAI14, PIP4P1, TMEM132A, LRRC36, MRPS25, RFX2, GYPC, SLC17A5, MED25, OOEP, NRGN, PIP5K1B, CDC42EP5, ANKRD7, LRR1, IMPACT, PFDN6, CAMSAP1, ZNF141, UBAP2L, PROKR2,
NOCT, LOC645967, PRRT3, EIF1AD, CACNA1A, TMEM238, CLIC1, PTPN23, AAMDC, RET, TRAJ27, GMEB2, PIGN, PHC2, ACOT11, SLC4A11, SLC35D2, SLC38A2, MTERF2, KSR1, PURG, ZNHIT2, TP63, PSMB5, OCA2,
RTEL1-TNFRSF6B, KLHDC1, KLHL7, RETSAT, TCHP, GPR65, MMS22L, CCNE1, FKBP2, MANBAL, NDE1, TMEM258, EPS15L1, STOML1, PPIE, TPBGL, SMAD5, THUMPD3, LHB, EVA1A, PPP1R13B, SSU72, SMIM26, SLC12A5, IKZF2,
TM4SF1, RPAP2, FBXO34, CPSF6, TMEM183A, PRKCQ, BCL2L2, PCNX1, UROC1, CXXC5, RMND5A, ZSWIM1, TIMM22, DXO, C2CD2, NOS1, GLRX, ZNF559, HUS1, RIPK4, FZD8, CDC42BPA, EPS8, DTX3, NRL,
RSBN1L, VCPIP1, ZNF532, ZNF845, OTULINL, METTL21A, SMIM7, HEYL, TCP11L1, SLC2A4RG, FXYD6, USP30, IFFO1, MAPKBP1, AP4B1, ZYG11A, ZNF865, ADCY3, TPRN, CCDC126, CENPC, TNS4, C11orf86, EIF4A3, C5AR1,
MMP14, PPIL6, GPX4, CENPM, EXO5, ZSCAN22, TTI2, MAP3K1, GPR160, NDUFB1, RHOT1, CAMSAP3, LIMCH1, ACOT8, FBN1, TCF24, SRPK1, SNCB, ATMIN, TMEM232, MRPS7, KCTD2, LSM14B, ITGAX, C5orf34,
CTC1, KMT2B, LSG1, CDC25C, DNAAF10, PPP1R12C, NSMCE4A, GRAMD4, EOLA1, MYO9A, ANKRD52, RIC3, USF2, UAP1L1, HNRNPF, ZNF816, ZNF695, TNPO3, YIPF5, PTPDC1, ZC2HC1A, DBF4, CYP17A1, RPS18, SUCO,
ZBTB43, HDAC4, LHX5, SSMEM1, CYTIP, RBMS2, MSRA, TNFAIP3, P3H3, NUDT9, MROH1, HPS3, PYY, PRKD3, PPCDC, NUDT18, HOXB9, KMT5C, KPNA7, PNPLA3, PES1, RSPH6A, DNAJC8, MIF, RAB18,
C15orf40, TSR2, UBE2T, KRTAP3-1, RHCG, ARRB2, RPS29, TIMM13, GP2, SALL2, CPN2, SUPT6H, ARL2-SNX15, SCRN1, RPL27A, PCSK9, SMIM29, EIF2AK2, HMG20A, DRC12, NDUFA10, CSNK2B, FKBP9, ZNF28, ZNF823,
RBM38, KLHL20, ISX, CCR8, PPP2R5B, ZNF585B, SCOC, KLHL32, DDIT4, MAP4, RIBC1, CD28, MELK, SUN1, MIR9-1HG, AHDC1, ALKBH8, VPS36, RSPO1, QKI, PIBF1, YARS2, VTCN1, SEC16B, HOXD1,
GNA11, FBXO30, BAP1, DCLRE1C, TUB, MRPL39, UGT8, ATP6V0D1, NKX6-1, RPS9, DUSP11, BSND, DIPK1A, BTBD7, EDC4, SBF1, SUPT16H, TRIP4, IDH3A, ITSN2, GRIN3B, HDHD3, FOXF1, GLIS2, DHRS13
